# cellular response to mercury ion

Organism: Rattus norvegicus
Source: Gene Ontology annotations
Aspect: biological process
Evidence codes: IDA direct assay; IEP expression pattern; ISO sequence orthology; ISS sequence or structural similarity

Any process that results in a change in state or activity of a cell (in terms of movement, secretion, enzyme production, gene expression, etc.) as a result of a mercury ion stimulus.

Genes annotated directly (9):
- Nox4 (NADPH oxidase 4): involved in, IEP PMID:28935286
- Hsd3b1 (hydroxy-delta-5-steroid dehydrogenase, 3 beta- and steroid delta-isomerase 1): involved in, IEP PMID:2253967
- Aqp1 (aquaporin 1): involved in, ISS; ISO
- Slc1a1 (solute carrier family 1 member 1): acts upstream of or within, ISO
- Ube2d3 (ubiquitin-conjugating enzyme E2D 3): involved in, IEP PMID:24212999
- Fn1 (fibronectin 1): involved in, IDA PMID:11768240
- Nox1 (NADPH oxidase 1): involved in, IEP PMID:28935286
- Aqp2 (aquaporin 2): involved in, ISO
- Il4 (interleukin 4): involved in, IEP PMID:19604304; IEP PMID:7657819

Identifier: GO:0071288
Synonyms: cellular response to mercuric ion; cellular response to mercury
Parent terms: is a response to mercury ion; is a cellular response to metal ion
